GO term: CAAX-protein geranylgeranyltransferase activity
Species: Xenopus tropicalis
Database: Gene Ontology annotations
Description: Catalysis of the reaction: geranylgeranyl diphosphate + protein-cysteine = S-geranylgeranyl-protein + diphosphate. This reaction is the formation of a thioether linkage between the C-1 atom of the geranylgeranyl group and a cysteine residue fourth from the C-terminus of the protein. The protein substrates have the C-terminal sequence CA1A2X, where the terminal residue, X, is preferably leucine and A2 should not be aromatic. Known substrates include most g-subunits of heterotrimeric G proteins and Ras-related GTPases such as members of the Ras and Rac/Rho families.
Identifier: GO:0004662
Synonyms: geranylgeranyl-diphosphate:protein-cysteine geranyltransferase activity; geranylgeranyltransferase type I activity; GGTase-I activity; GGTaseI activity
Parent terms: is a protein geranylgeranyltransferase activity
Aspect: molecular function
Evidence codes: IBA biological aspect of ancestor; IEA electronic annotation

Genes annotated directly (2):
- fnta (farnesyltransferase, CAAX box, subunit alpha): enables, IEA | contributes to, IBA
- pggt1b (protein geranylgeranyltransferase type I, beta subunit): enables, IEA | contributes to, IBA
